Organism: Homo sapiens
Source: Enrichr library DGIdb Drug Targets 2024
Set type: protein targets of a drug or compound
Resource: https://dgidb.org/

Genes (15):
CBX1, DRD1, NPSR1, BDNF, KDM4A, MTOR, NFE2L2, NR3C1, LIF, AR, KLK3, GNAS, PGR, MPHOSPH8, BAZ2B

Gene set: MIFEPRISTONE
